# acyl carrier activity

Organism: Arabidopsis thaliana
Source: Gene Ontology annotations
Aspect: molecular function
Evidence codes: IBA biological aspect of ancestor; IDA direct assay; IEA electronic annotation; IMP mutant phenotype; ISS sequence or structural similarity; TAS traceable author statement

Binding an acyl group and presenting it for processing or offloading to a cognate enzyme. Covalently binds the acyl group via a phosphopantetheine prosthetic group and mediates protein-protein interactions with the enzyme conferring specificity. The acyl carrier protein (ACP) presents substrates to enzymes involved in fatty acid biosynthesis or in polyketide secondary metabolite biosynthesis.

Genes annotated directly (11):
- ACP4 (acyl carrier protein 4): enables, IEA; IBA; ISS PMID:11788768
- FaTA (fatA acyl-ACP thioesterase): enables, IBA
- MTACP-1 (mitochondrial acyl carrier protein 1): enables, IMP PMID:32094306; IBA; IEA
- FATB (fatty acyl-ACP thioesterases B): enables, IDA PMID:12061798; IBA
- ACP3 (acyl carrier protein 3): enables, IEA; IBA; ISS PMID:11788768
- mtACP2 (mitochondrial acyl carrier protein 2): enables, IMP PMID:32094306; IBA; IEA
- ACP5 (acyl carrier protein 5): enables, IEA; IBA; ISS PMID:11788768
- ACP2 (acyl carrier protein 2): enables, IDA PMID:16668615; IEA; IBA
- mtACP3 (mitochondrial acyl carrier protein 3): enables, IMP PMID:32094306; IBA; IEA
- AT4G13050 (Acyl-ACP thioesterase): enables, IBA
- ACP1 (acyl carrier protein 1): enables, IDA PMID:16668615; TAS PMID:2922299; IEA; IBA

Identifier: GO:0000036
Synonyms: ACP phosphopantetheine attachment site binding involved in fatty acid biosynthetic process
Parent terms: is a ACP phosphopantetheine attachment site binding; is a phosphopantetheine-dependent carrier activity
